Organism: Homo sapiens
Source: miEAA, MNDR precursor

microRNAs (5):
hsa-mir-103a-2, hsa-let-7a-2, hsa-mir-548d-2, hsa-let-7f-1, hsa-mir-218-1

microRNA set: T acute lymphoblastic leukemia
